Organism: Homo sapiens
Source: Human Phenotype Ontology gene annotations
Further genes annotated only to more specific terms: 739

Genes with this phenotype in their diseases (239):
- CLCN7: Albers-Schönberg osteopetrosis (ORPHA:53, frequent); Intermediate osteopetrosis (ORPHA:210110, very rare)
- EHMT1: Kleefstra syndrome due to a point mutation (ORPHA:261652, very rare)
- TFAP2A: branchiooculofacial syndrome (OMIM:113620)
- THOC6: THOC6-related developmental delay-microcephaly-facial dysmorphism syndrome (ORPHA:363444, very frequent)
- ATRX: X-linked alpha-thalassemia-intellectual disability syndrome (ORPHA:847, occasional)
- CHD6: Hallermann-Streiff syndrome (ORPHA:2108, very frequent)
- RAI1: Smith-Magenis syndrome (ORPHA:819, very frequent); Smith-Magenis syndrome (OMIM:182290, 25/46)
- KMT2C (lysine methyltransferase 2C): Kleefstra syndrome due to a point mutation (ORPHA:261652, very rare)
- KRT5: Epidermolysis bullosa simplex with mottled pigmentation (ORPHA:79397, occasional); Autosomal dominant generalized epidermolysis bullosa simplex, intermediate form (ORPHA:79399, occasional)
- WNK3: Prieto syndrome (OMIM:309610)
- GLI1: Ellis-Van Creveld syndrome (ORPHA:289, very frequent)
- KDF1: Autosomal dominant hypohidrotic ectodermal dysplasia (ORPHA:1810, very frequent)
- POC1A: short stature-onychodysplasia-facial dysmorphism-hypotrichosis syndrome (OMIM:614813, occasional)
- PEX6: Deafness-enamel hypoplasia-nail defects syndrome (ORPHA:3220, very frequent)
- NHS: Nance-Horan syndrome (ORPHA:627, very frequent)
- FGFR2: Lacrimoauriculodentodigital syndrome (ORPHA:2363, very frequent)
- POLR1C: leukodystrophy, hypomyelinating, 11 (OMIM:616494, 3/8); Treacher-Collins syndrome (ORPHA:861, frequent)
- INPP4A: neurodevelopmental disorder with growth impairment, quadriparesis, and poor or absent speech (OMIM:621354, 5/5)
- CREBBP: Menke-Hennekam syndrome (ORPHA:592574, frequent)
- PNPLA6: Trichomegaly-retina pigmentary degeneration-dwarfism syndrome (ORPHA:3363, occasional)
- RSPRY1: Progressive spondyloepimetaphyseal dysplasia-short stature-short fourth metatarsals-intellectual disability syndrome (ORPHA:457395, frequent)
- FGF10: Lacrimoauriculodentodigital syndrome (ORPHA:2363, very frequent)
- POF1B: premature ovarian failure 2B (OMIM:300604, 2/5)
- TCOF1: Treacher-Collins syndrome (ORPHA:861, frequent)
- JMJD1C: 22q11.2 deletion syndrome (ORPHA:567, frequent)
- NHP2: Dyskeratosis congenita (ORPHA:1775, frequent)
- TBC1D32: orofaciodigital syndrome IX (OMIM:258865)
- TRPV3: Mutilating palmoplantar keratoderma with periorificial keratotic plaques (ORPHA:659, frequent)
- YY1: Gabriele-de Vries syndrome (ORPHA:506358, occasional); Gabriele de Vries syndrome (OMIM:617557, 2/10)
- MAF: Ayme-Gripp syndrome (OMIM:601088, 6/15)
- ERCC5: Xeroderma pigmentosum (ORPHA:910, very frequent)
- TNFRSF11A: Juvenile Paget disease (ORPHA:2801, very frequent)
- PROK2: Normosmic congenital hypogonadotropic hypogonadism (ORPHA:432, occasional)
- NGF: Hereditary sensory and autonomic neuropathy type 5 (ORPHA:64752, frequent)
- MECP2: Rett syndrome (OMIM:312750)
- KCNJ5: Andersen-Tawil syndrome (ORPHA:37553, frequent)
- EDAR: Autosomal dominant hypohidrotic ectodermal dysplasia (ORPHA:1810, very frequent)
- LBR: Pelger-Huet anomaly (OMIM:169400, 1/1)
- CHD7: Normosmic congenital hypogonadotropic hypogonadism (ORPHA:432, occasional)
- HBB: Beta-thalassemia major (ORPHA:231214, frequent); Unstable beta globin chain variant disease (ORPHA:231226, occasional)
- ARVCF: 22q11.2 deletion syndrome (ORPHA:567, frequent)
- KMT2D: Kabuki syndrome (ORPHA:2322, frequent); Kabuki syndrome 1 (OMIM:147920)
- STAT3: STAT3-related early-onset multisystem autoimmune disease (OMIM:615952, 2/5); Autosomal dominant hyper-IgE syndrome due to STAT3 deficiency (ORPHA:2314, frequent)
- FGF23: autosomal dominant hypophosphatemic rickets (OMIM:193100)
- TP53RK: Galloway-Mowat syndrome (ORPHA:2065, occasional)
- CDSN: Hypotrichosis simplex of the scalp (ORPHA:90368)
- KCNJ2: Andersen-Tawil syndrome (ORPHA:37553, frequent)
- PIGT: multiple congenital anomalies-hypotonia-seizures syndrome 3 (OMIM:615398)
- YRDC: Galloway-Mowat syndrome (ORPHA:2065, occasional)
- ZNF469: Brittle cornea syndrome (ORPHA:90354, occasional)
- DDB2: Xeroderma pigmentosum (ORPHA:910, very frequent)
- PLEC: PLEC-related intermediate epidermolysis bullosa simplex without extracutaneous involvement (ORPHA:79401, occasional)
- VPS13B: Cohen syndrome (ORPHA:193, very frequent)
- EVC: Ellis-Van Creveld syndrome (ORPHA:289, very frequent); Acrofacial dysostosis, Weyers type (ORPHA:952, very frequent)
- MED12: Lujan-Fryns syndrome (ORPHA:776, occasional)
- CA2: Osteopetrosis with renal tubular acidosis (ORPHA:2785, frequent)
- FGF17: Normosmic congenital hypogonadotropic hypogonadism (ORPHA:432, occasional)
- CTSK: Pycnodysostosis (ORPHA:763, frequent)
- MSX1: Hypodontia-dysplasia of nails syndrome (ORPHA:2228, very frequent)
- WDR19: Cranioectodermal dysplasia (ORPHA:1515, very frequent)
- AIP: Acromegaly (ORPHA:963, frequent)
- GJB6: KID syndrome (ORPHA:477, frequent); Clouston syndrome (OMIM:129500)
- TBCE: Sanjad-Sakati syndrome (ORPHA:2323, frequent)
- CFAP418: bardet-biedl syndrome 21 (OMIM:617406)
- NHLH2: Normosmic congenital hypogonadotropic hypogonadism (ORPHA:432, occasional)
- TENT5A: osteogenesis imperfecta, type 18 (OMIM:617952, very rare)
- KRT14: Naegeli-Franceschetti-Jadassohn syndrome (ORPHA:69087, frequent); Epidermolysis bullosa simplex with mottled pigmentation (ORPHA:79397, occasional); Autosomal dominant generalized epidermolysis bullosa simplex, intermediate form (ORPHA:79399, occasional)
- ROR2: Autosomal recessive Robinow syndrome (ORPHA:1507, very frequent)
- EXT1: Trichorhinophalangeal syndrome type 2 (ORPHA:502, occasional)
- PIK3C2A: Oculoskeletodental syndrome (ORPHA:557003, frequent)
- POLR3A: Wiedemann-Rautenstrauch syndrome (ORPHA:3455, frequent)
- SNAP29: CEDNIK syndrome (ORPHA:66631, occasional)
- MAP2K1: cardiofaciocutaneous syndrome 1 (OMIM:115150)
- ATP6V1B2: Autosomal dominant deafness-onychodystrophy syndrome (ORPHA:79499, frequent); DOORS syndrome (ORPHA:79500, occasional)
- LRP6: Autosomal dominant hypohidrotic ectodermal dysplasia (ORPHA:1810, very frequent)
- ALX4: Frontonasal dysplasia-alopecia-genital anomalies syndrome (ORPHA:228390, frequent)
- TINF2: Dyskeratosis congenita (ORPHA:1775, frequent)
- FGFR1: Normosmic congenital hypogonadotropic hypogonadism (ORPHA:432, occasional)
- WDR35: Cranioectodermal dysplasia (ORPHA:1515, very frequent)
- FGFR3: Lacrimoauriculodentodigital syndrome (ORPHA:2363, very frequent)
- SATB2: SATB2-associated syndrome due to a pathogenic variant (ORPHA:576283, very frequent); SATB2-associated syndrome due to a chromosomal rearrangement (ORPHA:251028, frequent)
- NSMF: Normosmic congenital hypogonadotropic hypogonadism (ORPHA:432, occasional)
- WDR73: Galloway-Mowat syndrome (ORPHA:2065, occasional)
- RTEL1: Dyskeratosis congenita (ORPHA:1775, frequent)
- DUSP6: hypogonadotropic hypogonadism 19 with or without anosmia (OMIM:615269, 2/5); Normosmic congenital hypogonadotropic hypogonadism (ORPHA:432, occasional)
- NECTIN1: Cleft lip/palate-ectodermal dysplasia syndrome (ORPHA:3253, frequent)
- TTI2: Severe intellectual disability-short stature-behavioral abnormalities-facial dysmorphism syndrome (ORPHA:391307, occasional)
- PIK3R1: SHORT syndrome (ORPHA:3163, frequent)
- NSD1 (nuclear receptor binding SET domain protein 1): Sotos syndrome (ORPHA:821, occasional)
- IFT43: Cranioectodermal dysplasia (ORPHA:1515, very frequent)
- IL17RD: hypogonadotropic hypogonadism 18 with or without anosmia (OMIM:615267, 2/8)
- KRT86: Monilethrix (ORPHA:573, occasional)
- PROKR2: Normosmic congenital hypogonadotropic hypogonadism (ORPHA:432, occasional)
- FGF8: Normosmic congenital hypogonadotropic hypogonadism (ORPHA:432, occasional)
- TERT: dyskeratosis congenita, autosomal dominant 2 (OMIM:613989); Dyskeratosis congenita (ORPHA:1775, frequent)
- PEX1: Deafness-enamel hypoplasia-nail defects syndrome (ORPHA:3220, very frequent)
- UPF3B (UPF3B regulator of nonsense mediated mRNA decay): Lujan-Fryns syndrome (ORPHA:776, occasional)
- UFD1: 22q11.2 deletion syndrome (ORPHA:567, frequent)
- CTC1: Dyskeratosis congenita (ORPHA:1775, frequent)
- PCGF2: turnpenny-fry syndrome (OMIM:618371)
- LMNA: Mandibuloacral dysplasia with type A lipodystrophy (ORPHA:90153, occasional)
- ERCC6: Cockayne syndrome type 1 (ORPHA:90321, frequent)
- PTDSS1: Lenz-Majewski hyperostotic dwarfism (OMIM:151050)
- MYH3 (myosin heavy chain 3): Freeman-Sheldon syndrome (ORPHA:2053, very frequent)
- GNRHR: Normosmic congenital hypogonadotropic hypogonadism (ORPHA:432, occasional)
- AHCY: hypermethioninemia with deficiency of S-adenosylhomocysteine hydrolase (OMIM:613752); S-adenosylhomocysteine hydrolase deficiency (ORPHA:88618, occasional)
- HIRA: 22q11.2 deletion syndrome (ORPHA:567, frequent)
- EVC2: Ellis-Van Creveld syndrome (ORPHA:289, very frequent); Acrofacial dysostosis, Weyers type (ORPHA:952, very frequent)
- GNRH1: Normosmic congenital hypogonadotropic hypogonadism (ORPHA:432, occasional)
- TRAF6: Autosomal dominant hypohidrotic ectodermal dysplasia (ORPHA:1810, very frequent)
- GPR101: Acromegaly (ORPHA:963, frequent)
- SEC24C: 22q11.2 deletion syndrome (ORPHA:567, frequent)
- H19: Isolated hemihyperplasia (ORPHA:2128, frequent)
- WDR11: Normosmic congenital hypogonadotropic hypogonadism (ORPHA:432, occasional)
- LIFR: Stüve-Wiedemann syndrome (ORPHA:3206, occasional)
- SPRY4: hypogonadotropic hypogonadism 17 with or without anosmia (OMIM:615266, 2/14); Normosmic congenital hypogonadotropic hypogonadism (ORPHA:432, occasional)
- APC2: Sotos syndrome (ORPHA:821, occasional)
- KDM6A: Kabuki syndrome (ORPHA:2322, frequent); Kabuki syndrome 1 (OMIM:147920)
- MCTP2: Distal deletion 15q syndrome (ORPHA:1596, frequent)
- FUCA1: Fucosidosis (ORPHA:349, occasional)
- DVL1: autosomal dominant Robinow syndrome 2 (OMIM:616331)
- OSGEP: Galloway-Mowat syndrome (ORPHA:2065, occasional)
- SON: ZTTK syndrome (OMIM:617140)
- ERCC3: Xeroderma pigmentosum (ORPHA:910, very frequent)
- USP9X: X-linked female restricted facial dysmorphism-short stature-choanal atresia-intellectual disability (ORPHA:480880, occasional); intellectual developmental disorder, X-linked 99, syndromic, female-restricted (OMIM:300968)
- PGAP1: intellectual disability, autosomal recessive 42 (OMIM:615802, 1/1)
- PRKACA: Ellis-Van Creveld syndrome (ORPHA:289, very frequent)
- TAC3: Normosmic congenital hypogonadotropic hypogonadism (ORPHA:432, occasional)
- BRAF: cardiofaciocutaneous syndrome 1 (OMIM:115150)
- NALCN: Freeman-Sheldon syndrome (ORPHA:2053, very frequent)
- ABCA5 (ATP binding cassette subfamily A member 5): Gingival fibromatosis-hypertrichosis syndrome (ORPHA:2026, frequent)
- VDR: Hypocalcemic vitamin D-resistant rickets (ORPHA:93160, occasional)
- TRIO: Micrognathia-recurrent infections-behavioral abnormalities-mild intellectual disability syndrome (ORPHA:476126, frequent)
- TPRKB: Galloway-Mowat syndrome (ORPHA:2065, occasional)
- LAGE3: Galloway-Mowat syndrome (ORPHA:2065, occasional)
- PITX2: anterior segment dysgenesis 4 (OMIM:137600, very frequent)
- EDARADD (EDAR associated via death domain): Autosomal dominant hypohidrotic ectodermal dysplasia (ORPHA:1810, very frequent)
- WDR4: Galloway-Mowat syndrome (ORPHA:2065, occasional)
- OFD1: Orofaciodigital syndrome type 1 (ORPHA:2750, frequent)
- NPM1: Dyskeratosis congenita (ORPHA:1775, frequent)
- ZDHHC9: Lujan-Fryns syndrome (ORPHA:776, occasional)
- IGF2: Isolated hemihyperplasia (ORPHA:2128, frequent)
- CTCF: CTCF-related neurodevelopmental disorder (ORPHA:363611, frequent)
- TRPS1: Trichorhinophalangeal syndrome type 1 (ORPHA:77258, frequent); Trichorhinophalangeal syndrome type 2 (ORPHA:502, occasional)
- XPC: Xeroderma pigmentosum (ORPHA:910, very frequent)
- ALDH3A2: Sjögren-Larsson syndrome (ORPHA:816, very rare)
- OCRL: Oculocerebrorenal syndrome of Lowe (ORPHA:534, occasional)
- KCTD1: Scalp-ear-nipple syndrome (ORPHA:2036, frequent)
- PIGL: CHIME syndrome (ORPHA:3474, very frequent)
- GON7: Galloway-Mowat syndrome (ORPHA:2065, occasional)
- CTNNB1: Acrofacial dysostosis, Weyers type (ORPHA:952, very frequent)
- MAP2K2: cardiofaciocutaneous syndrome 1 (OMIM:115150)
- GP1BB: 22q11.2 deletion syndrome (ORPHA:567, frequent)
- DYNC2LI1: Ellis-Van Creveld syndrome (ORPHA:289, very frequent)
- BCOR: Oculofaciocardiodental syndrome (ORPHA:2712, very frequent); Microphthalmia, Lenz type (ORPHA:568, frequent)
- ERCC4: Cockayne syndrome type 1 (ORPHA:90321, frequent); Xeroderma pigmentosum (ORPHA:910, very frequent)
- MEIS2: Cleft palate-congenital heart defect-intellectual disability syndrome due to 15q14 microdeletion (ORPHA:261190, occasional)
- NOTCH2: Hajdu-Cheney syndrome (ORPHA:955, frequent)
- PARN: Dyskeratosis congenita (ORPHA:1775, frequent)
- RECQL4: Rothmund-Thomson syndrome type 2 (ORPHA:221016, frequent)
- DSG4: Monilethrix (ORPHA:573, occasional)
- TP63: ADULT syndrome (ORPHA:978, very frequent)
- KCNQ1OT1: Isolated hemihyperplasia (ORPHA:2128, frequent)
- COL2A1 (collagen type II alpha 1 chain): Legg-Calvé-Perthes disease (ORPHA:2380, very frequent); Spondylometaphyseal dysplasia, 'corner fracture' type (ORPHA:93315, very rare)
- PLEKHM1: Intermediate osteopetrosis (ORPHA:210110, very rare)
- KRT83: Monilethrix (ORPHA:573, occasional)
- TERC (telomerase RNA component): Dyskeratosis congenita (ORPHA:1775, frequent)
- ANAPC1: Rothmund-Thomson syndrome type 1 (ORPHA:221008, frequent)
- POLR1D: Treacher-Collins syndrome (ORPHA:861, frequent)
- KDM6B: neurodevelopmental disorder with coarse facies and mild distal skeletal abnormalities (OMIM:618505, 1/12)
- ZMPSTE24: Mandibuloacral dysplasia with type B lipodystrophy (ORPHA:90154, frequent)
- HS6ST1: Normosmic congenital hypogonadotropic hypogonadism (ORPHA:432, occasional)
- IFT52: Cranioectodermal dysplasia (ORPHA:1515, very frequent)
- RREB1: 22q11.2 deletion syndrome (ORPHA:567, frequent)
- ADAT3: Intellectual disability-strabismus syndrome (ORPHA:363528, very rare)
- ALPL: infantile hypophosphatasia (OMIM:241500)
- INSR: Rabson-Mendenhall syndrome (ORPHA:769, frequent)
- WRAP53: Dyskeratosis congenita (ORPHA:1775, frequent)
- CTSC: Papillon-Lefèvre syndrome (ORPHA:678, very frequent)
- PKP1: Ectodermal dysplasia-skin fragility syndrome (ORPHA:158668, occasional)
- COMT: 22q11.2 deletion syndrome (ORPHA:567, frequent)
- NXN: robinow syndrome, autosomal recessive 2 (OMIM:618529, 1/2); Autosomal recessive Robinow syndrome (ORPHA:1507, very frequent)
- NUP107: Galloway-Mowat syndrome (ORPHA:2065, occasional)
- ERCC2: Xeroderma pigmentosum (ORPHA:910, very frequent)
- TBC1D24: DOORS syndrome (ORPHA:79500, occasional)
- EMX2: Normosmic congenital hypogonadotropic hypogonadism (ORPHA:432, occasional)
- FGD1: Aarskog-Scott syndrome (ORPHA:915, occasional)
- RAD21: Trichorhinophalangeal syndrome type 2 (ORPHA:502, occasional)
- MMP13: Metaphyseal chondrodysplasia, Spahr type (ORPHA:2501, frequent)
- KRT81: Monilethrix (ORPHA:573, occasional)
- SLC25A24: Gorlin-Chaudhry-Moss syndrome (ORPHA:2095, very frequent)
- TBX1 (T-box transcription factor 1): 22q11.2 deletion syndrome (ORPHA:567, frequent)
- KRAS: cardiofaciocutaneous syndrome 1 (OMIM:115150)
- ASCL5: lobodontia (OMIM:187000)
- NOP10: Dyskeratosis congenita (ORPHA:1775, frequent)
- USB1: Dyskeratosis congenita (ORPHA:1775, frequent)
- AGXT: Primary hyperoxaluria type 1 (ORPHA:93598, very rare)
- CDH11: Branchioskeletogenital syndrome (ORPHA:1299, very frequent)
- IFT122: Cranioectodermal dysplasia (ORPHA:1515, very frequent)
- SH3BP2 (SH3 domain binding protein 2): Cherubism (ORPHA:184, frequent)
- DKC1: Dyskeratosis congenita (ORPHA:1775, frequent)
- NUP133: Galloway-Mowat syndrome (ORPHA:2065, occasional)
- KISS1: Normosmic congenital hypogonadotropic hypogonadism (ORPHA:432, occasional)
- RUNX2: Cleidocranial dysplasia (ORPHA:1452, very frequent)
- APC: Familial adenomatous polyposis (ORPHA:733, frequent)
- PRKACB (protein kinase cAMP-activated catalytic subunit beta): Ellis-Van Creveld syndrome (ORPHA:289, very frequent)
- EFNB1: Craniofrontonasal dysplasia (ORPHA:1520, frequent); craniofrontonasal syndrome (OMIM:304110)
- GBA1: Gaucher disease type 3 (ORPHA:77261, occasional)
- SIN3B: SIN3-related intellectual disability syndrome due to a point mutation (ORPHA:500166, occasional)
- ACD: dyskeratosis congenita, autosomal dominant 6 (OMIM:616553, occasional); Dyskeratosis congenita (ORPHA:1775, frequent)
- TYMS: digenic dyskeratosis congenita (OMIM:620040, 1/10); Dyskeratosis congenita (ORPHA:1775, frequent)
- ADAMTS2 (ADAM metallopeptidase with thrombospondin type 1 motif 2): Dermatosparaxis Ehlers-Danlos syndrome (ORPHA:1901, frequent)
- BBS4: Bardet-Biedl syndrome 4 (OMIM:615982, occasional)
- XPA (XPA, DNA damage recognition and repair factor): Xeroderma pigmentosum (ORPHA:910, very frequent)
- HRAS: Costello syndrome (ORPHA:3071, frequent)
- TACR3: Normosmic congenital hypogonadotropic hypogonadism (ORPHA:432, occasional)
- POLR1B: Treacher-Collins syndrome (ORPHA:861, frequent)
- SIN3A (SIN3 transcription regulator family member A): 15q24 microdeletion syndrome (ORPHA:94065, occasional); SIN3-related intellectual disability syndrome due to a point mutation (ORPHA:500166, occasional)
- MBTPS2: Mutilating palmoplantar keratoderma with periorificial keratotic plaques (ORPHA:659, frequent)
- KISS1R: Normosmic congenital hypogonadotropic hypogonadism (ORPHA:432, occasional)
- NAA10: Ogden syndrome (OMIM:300855); Microphthalmia, Lenz type (ORPHA:568, frequent)
- TONSL (tonsoku like, DNA repair protein): spondyloepimetaphyseal dysplasia, sponastrime type (OMIM:271510)
- ALMS1: Alstrom syndrome (OMIM:203800)
- COL11A1: Marshall syndrome (ORPHA:560, very frequent)
- FN1: Spondylometaphyseal dysplasia, 'corner fracture' type (ORPHA:93315, very rare)
- KRT74: Hypotrichosis simplex of the scalp (ORPHA:90368)
- AGA: Aspartylglucosaminuria (ORPHA:93, frequent)
- ADAMTSL2: Dermatosparaxis Ehlers-Danlos syndrome (ORPHA:1901, frequent)
- ERCC8: Cockayne syndrome type 1 (ORPHA:90321, frequent)
- CHSY1 (chondroitin sulfate synthase 1): Temtamy preaxial brachydactyly syndrome (ORPHA:363417, frequent)
- TCIRG1: Intermediate osteopetrosis (ORPHA:210110, very rare)
- TNFRSF11B: Juvenile Paget disease (ORPHA:2801, very frequent)
- UBR1: Johanson-Blizzard syndrome (ORPHA:2315, very frequent)
- CTDP1: congenital cataracts-facial dysmorphism-neuropathy syndrome (OMIM:604168)
- NTRK1: Hereditary sensory and autonomic neuropathy type 5 (ORPHA:64752, frequent)
- GJB2: KID syndrome (ORPHA:477, frequent)
- ZNF341: hyper-IgE recurrent infection syndrome 3, autosomal recessive (OMIM:618282)
- PRDM5: Brittle cornea syndrome (ORPHA:90354, occasional)
- PERP: Mutilating palmoplantar keratoderma with periorificial keratotic plaques (ORPHA:659, frequent)

Genes in whose patients this phenotype was looked for and not seen (21):
- DSP : keratosis palmoplantaris striata 2 (OMIM:612908, 0/26)
- ENPP1 : hypopigmentation-punctate palmoplantar keratoderma syndrome (OMIM:615522, 0/1)
- GORAB : geroderma osteodysplasticum (OMIM:231070, 0/8)
- FKBP10 : Bruck syndrome 1 (OMIM:259450, 0/2)
- EPS8L3 (EPS8 signaling adaptor L3): hypotrichosis 5 (OMIM:612841, 0/9)
- XYLT2 (xylosyltransferase 2): spondylo-ocular syndrome (OMIM:605822, 0/2)
- LIPH (lipase H): hypotrichosis 7 (OMIM:604379, 0/3)
- DSC3 (desmocollin 3): hereditary hypotrichosis with recurrent skin vesicles (OMIM:613102, 0/4)
- KRT85 (keratin 85): ectodermal dysplasia 4, hair/nail type (OMIM:602032, 0/8)
- CDH3 : congenital hypotrichosis with juvenile macular dystrophy (OMIM:601553, 0/1)
- APCDD1 (APC down-regulated 1): hypotrichosis 1 (OMIM:605389, 0/19)
- KRT83 : erythrokeratodermia variabilis et progressiva 5 (OMIM:617756, 0/4)
- LPAR6 (lysophosphatidic acid receptor 6): hypotrichosis 8 (OMIM:278150, 0/14)
- KRT74 : hypotrichosis 3 (OMIM:613981, 0/14); ectodermal dysplasia 7, hair/nail type (OMIM:614929, 0/4)
- RIGI (RNA sensor RIG-I): Singleton-Merten syndrome 2 (OMIM:616298, 0/11)
- RPL21 (ribosomal protein L21): hypotrichosis 12 (OMIM:615885, 0/13)
- PLOD3 (procollagen-lysine,2-oxoglutarate 5-dioxygenase 3): bone fragility with contractures, arterial rupture, and deafness (OMIM:612394, 0/1)
- CDSN : hypotrichosis 2 (OMIM:146520, 0/34)
- LTBP2 (latent transforming growth factor beta binding protein 2): microspherophakia and/or megalocornea, with ectopia lentis and with or without secondary glaucoma (OMIM:251750, 0/5)
- HOXC13 (homeobox C13): ectodermal dysplasia 9, hair/nail type (OMIM:614931, 0/6)
- SOX18 (SRY-box transcription factor 18): hypotrichosis-lymphedema-telangiectasia syndrome (OMIM:607823, 0/5)

Phenotype: Abnormality of the dentition
Any abnormality of the teeth.
Identifier: HP:0000164
Synonyms: Abnormal dentition; Abnormal teeth; Dental abnormalities; Dental abnormality; Dental anomalies
Parent terms: is a Abnormality of the mouth
Child terms with annotated genes: Periapical bone loss (2); Periodontitis (38); Abnormal dental morphology (911); Odontogenic neoplasm (8); Abnormal periodontium morphology (3)
